Gene list: TUSC2
Species: Homo sapiens
Database: Harmonizome dataset Pathway Commons Protein-Protein Interactions
Description: tumor suppressor candidate 2. This gene is a highly conserved lung cancer candidate gene. No other information about this gene is currently available. [provided by RefSeq, Jul 2008] (NCBI Entrez Gene Database, 11334)
Link: http://www.ncbi.nlm.nih.gov/gene/11334
Set type: interacting protein
Association: protein-protein associations from low-throughput or high-throughput protein-protein interaction data
Measurement: association by data aggregation

Genes (9):
MYC, EBLN2, SGO2, ABL1, MAX, MAPK9, TAF1, HSPA4L, LRBA
